CBS
Homo sapiens, miEAA, NPInter mature

microRNAs (22):
hsa-miR-149-3p, hsa-miR-615-3p, hsa-miR-30b-3p, hsa-miR-2909, hsa-miR-494-3p, hsa-miR-652-3p, hsa-miR-30e-3p, hsa-miR-30c-1-3p, hsa-miR-4291, hsa-miR-198, hsa-miR-193b-3p, hsa-miR-145-3p, hsa-miR-203a-3p, hsa-miR-4317, hsa-miR-106b-3p, hsa-miR-24-2-5p, hsa-miR-30a-3p, hsa-miR-30d-3p, hsa-miR-589-3p, hsa-miR-324-3p, hsa-miR-147a, hsa-miR-3189-3p
